Organism: Homo sapiens
Source: miEAA, miRTarBase mature

microRNAs (42):
- hsa-miR-1185-1-3p
- hsa-let-7f-2-3p
- hsa-miR-3916
- hsa-miR-4282
- hsa-miR-4755-5p
- hsa-miR-6815-3p
- hsa-miR-4528
- hsa-miR-3681-3p
- hsa-miR-216a-3p
- hsa-miR-4672
- hsa-miR-6768-5p
- hsa-miR-5006-3p
- hsa-miR-125a-5p
- hsa-miR-128-3p
- hsa-miR-98-3p
- hsa-miR-382-3p
- hsa-miR-135a-5p
- hsa-let-7b-3p
- hsa-miR-516a-3p
- hsa-miR-4324
- hsa-miR-98-5p
- hsa-miR-8062
- hsa-miR-7162-5p
- hsa-miR-5011-3p
- hsa-miR-4732-3p
- hsa-miR-125b-5p
- hsa-miR-135b-5p
- hsa-miR-1185-2-3p
- hsa-miR-5700
- hsa-let-7a-3p
- hsa-miR-5694
- hsa-miR-4319
- hsa-miR-4789-5p
- hsa-miR-345-3p
- hsa-miR-516b-3p
- hsa-miR-5680
- hsa-miR-5692a
- hsa-miR-32-5p
- hsa-miR-670-5p
- hsa-let-7f-1-3p
- hsa-miR-6508-5p
- hsa-miR-4446-5p

microRNA set: PCTP
